GO term: mannokinase activity
Species: Saccharomyces cerevisiae S288C
Database: Gene Ontology annotations
Description: Catalysis of the reaction: ATP + D-mannose = ADP + D-mannose 6-phosphate.
Identifier: GO:0019158
Parent terms: is a hexokinase activity
Aspect: molecular function
Evidence codes: IBA biological aspect of ancestor

Genes annotated directly (3):
- HXK1 (hexokinase 1): enables, IBA
- HXK2 (hexokinase 2): enables, IBA
- NGK1 (hexokinase): enables, IBA
